SFRP4
Homo sapiens, miEAA, miRTarBase mature

microRNAs (4):
hsa-miR-203a-5p, hsa-miR-103a-3p, hsa-miR-942-5p, hsa-miR-26b-5p
